ZNF692 (zinc finger protein 692)
Homo sapiens, DoRothEA, low-confidence levels D and E

Confidence scale: A (highest, curated) to E (lowest, predicted from motifs or co-expression)

Confidence E, positive mode of regulation (741):
AAAS AARS2 ABCA7 ABCB6 ABCB8 ABCC10 ABCC5 ABCD4 ABHD2 ACADVL ACAP3 ACD ACIN1 ACOX1 ACSF3 ACYP1 ADCK1 ADCK5 AGAP3 AGAP6 AHSA2P AIP AJM1 AK1 AKAP17A
AKAP8L AKT2 AMPD2 ANKLE1 ANKRD13B ANKRD13D ANKRD23 ANKS3 ANKZF1 ANO8 ANXA7 AOPEP AP1G2 AP2A2 AP4B1 AP4M1 APBA3 APOBEC3D ARHGAP33 ARHGAP9 ARHGEF33 ARL6IP4 ASIC3 ATAD3B ATAT1
ATG16L2 ATG4B ATMIN ATP13A1 ATPAF2 ATXN1L ATXN2L ATXN7L2 AUP1 AXIN1 BACC1 BANP BBS5 BCL2L13 BCO2 BCS1L BECN1 BGLAP BRD8 BRF1 BRICD5 BRME1 BTBD2 C17orf67 C1orf35
C20orf96 C2CD3 C3orf62 CABP7 CACNB3 CAD CAMKMT CAPN10 CAPS CARD8 CARS2 CATSPER3 CATSPERH CBFA2T2 CC2D1A CCDC116 CCDC120 CCDC154 CCDC159 CCDC167 CCDC17 CCDC22 CCDC24 CCDC30 CCDC34
CCDC61 CCDC78 CCDC81 CCHCR1 CCNA2 CCNL2 CCNP CCS CCT6B CDC16 CDC26 CDK10 CDK11A CDK18 CDK20 CDK5RAP3 CDRT4 CENPT CEP131 CEP164 CEP43 CFAP298 CFAP44 CFDP1 CHCHD6
CHEK2 CHKB CHKB-CPT1B CHTF18 CHTOP CIAO3 CLASRP CLDN15 CLK2 CLK3 CMTM1 CNOT3 CNTROB COG7 COL27A1 COLGALT1 COMMD3 COPS7B CPNE1 CPT1B CPT1C CRELD1 CRELD2 CRIP3 CROCC
CRYGS CSAD CSKMT CSNK1A1 CTBP1 CTU1 CUZD1 CXXC1 CYTH2 CZIB DAXX DAZAP1 DAZAP2 DBF4B DDRGK1 DDTL DDX11 DDX19B DDX24 DDX56 DEAF1 DELE1 DENND4B DENND6B DFFB
DGAT1 DGKQ DGKZ DHPS DHX34 DLG4 DMAP1 DMPK DNA2 DNAH17 DNAJA3 DNAJB2 DNAJC17 DNAJC9 DNASE1 DNASE1L2 DOC2A DPAGT1 DPH7 DTX2 DTX3 DTYMK DUT DVL1 DVL2
DXO E2F5 E4F1 ECHDC2 EED EEF1D EGFL8 EIF2B5 EIF2D ELMOD3 ELP1 EMC9 ENGASE ENKD1 ENO2 ENTPD6 ENTR1 ENTREP3 EPOR ERCC1 ERCC2 ERCC3 EZH1 FAAH FAAP20
FAM167B FAM193B FAM50A FANCG FASTK FASTKD1 FBF1 FBXO44 FCSK FDX2 FGF17 FHIP2B FKBP2 FKBP4 FLCN FLRT1 GABBR1 GALE GALT GATD1 GCNA GDI1 GDPD3 GGA1 GGA3
GLI4 GMPPA GNRH1 GOLGA3 GPS2 GPSM1 GRIPAP1 GSDMB GSDMD GTF3C1 GTF3C5 GTPBP3 H2BC26 H2BC5 HAGHL HAUS2 HAUS5 HCN3 HDAC1 HDAC10 HDAC6 HEMK1 HEMK2 HEXD HINFP
HMBOX1 HOOK2 HP1BP3 HSD11B1L HSD17B1 HSD17B7 HSF4 HSPA1B HTRA2 IFT172 IFT20 IFT27 IFT43 IGHMBP2 IKBKB ING5 INO80E INPP5E INPP5J INTS1 INTS11 INTS3 INTS9 IRF3 IRF4
IRF7 ISOC2 JMJD7-PLA2G4B KAT2A KCTD13 KCTD17 KIAA0232 KLC1 KLC2 KLC4 KLHL17 KMT5C KPTN KRI1 KSR1 KYAT1 L3MBTL2 LANCL2 LDLRAP1 LEAP2 LEMD2 LIME1 LIN7B LMAN2L LPCAT4
LPIN3 LRP5L LRRC14 LRRC37A2 LRRC37A3 LRRC45 LRSAM1 LSM7 LUC7L LUC7L3 LYG1 LZTR1 MAMDC4 MAP2K2 MAP3K10 MAPRE3 MAST2 MATCAP1 MAX MBD1 MBD3 MBOAT7 MCRIP1 MCRIP2 MED24
MEF2B MEN1 METTL17 METTL25B METTL26 METTL3 MIB2 MIGA2 MINDY4 MISFA MITD1 MLLT6 MMS19 MOAP1 MOB2 MOB3C MOV10 MROH6 MRPL38 MRPL43 MRPL46 MRPL48 MRPL52 MRPS25 MRPS31
MRPS5 MSANTD1 MSANTD2 MSS51 MTG1 MUS81 MUTYH MYO18A MYPOP MZF1 NAA10 NADSYN1 NAGK NAP1L4 NAPSA NARF NAT9 NBEAL2 NCDN NDUFA13 NEK8 NELFA NELFCD NFRKB NISCH
NIT1 NME3 NOL12 NOL3 NPDC1 NPIPA1 NPIPA3 NPIPB11 NPIPB3 NPIPB4 NPIPB5 NPRL2 NPRL3 NSUN6 NUDT9 NXF1 ODAD1 ODAD3 OFD1 OGG1 OSBPL7 P3H4 PABPC1L PABPN1 PACS2
PAGR1 PAN2 PANK4 PARP10 PARP6 PAXX PBLD PBX2 PCED1A PCGF1 PCID2 PCP2 PCSK4 PEX6 PGAP2 PGGHG PHC1 PHKG2 PHPT1 PHYKPL PIDD1 PLA2G4B PLCB3 PLEKHJ1 PLGLB1
PLPP5 PLPPR2 PLXNA3 PNKP PNPLA6 POLD1 POLG2 POLL POLM POLR1H POLR2H POMGNT1 POMT1 POMT2 PPM1N PPP1R13L PPP1R37 PPP2R2D PPP2R3B PPP2R5B PPP6R2 PPT2 PPT2-EGFL8 PRKRIP1 PROC
PROM2 PROZ PRPF39 PRPF40B PRPSAP1 PRR14 PRSS53 PSME2 PSPN PTCH2 PTDSS2 PTOV1 PTPN11 PYCR2 PYROXD2 QRICH2 QTRT1 R3HDM2 RAB24 RABL2A RABL2B RAD52 RAD9A RANBP10 RANGAP1
RASSF1 RBCK1 RBFA RBM10 RBM14 RBM14-RBM4 RBM19 RBM39 RBM4B RBM5 RBM6 RCCD1 RCE1 RECQL4 RECQL5 REXO4 RFNG RFPL3S RFXANK RGL2 RHOT2 RHPN1 RING1 RNASE10 RNASEH2C
RNF215 RNF44 ROGDI RPL35 RPUSD3 RSAD1 RSRP1 SAFB SAFB2 SAMD1 SAMD10 SCRIB SCX SEMA4F SETD4 SFI1 SGSM2 SGSM3 SH2B1 SH3GLB2 SHARPIN SHFL SIGIRR SIPA1L3 SIRAL2
SIRT2 SKIC2 SLC15A2 SLC23A3 SLC25A37 SLC26A6 SLC35E2B SLC37A4 SLC39A5 SLC4A2 SLC68A1 SLC75A1 SLC7A9 SLX4 SMARCD3 SMG5 SMG9 SMPD4 SMYD2 SNRNP70 SORT1 SPACDR SPATA33 SPICE1 SPIN2A
SPIN2B SPOUT1 SPRN SRRM5 SRRT SRSF1 SRSF7 SSBP4 STARD3 STAT6 STK11IP STK25 STK36 STX10 STX16 STX1A STYXL1 SUGP1 SULT1A3 SUPT7L SYMPK SYNGAP1 TAF4 TAFAZZIN TARBP2
TARDBP TAS2R5 TBC1D17 TBC1D24 TBCD TBX19 TBX6 TCHP TCIRG1 TCP10L TDRD10 TEPSIN TFAP2E TFAP4 THADA THAP2 THAP3 THOC1 THOC5 THOP1 TIAL1 TJAP1 TMCC2 TMEM120B TMEM145
TMEM161A TMEM170A TMEM175 TMEM205 TMEM221 TMEM234 TMEM39B TMEM42 TMEM63A TMEM79 TMEM81 TMEM87A TMEM94 TNFRSF14 TNFRSF25 TONSL TOP1MT TOP6BL TPRA1 TRA2A TRAF2 TRAPPC5 TRIM7 TRMT1 TRMT2A
TRMU TRO TSACC TSEN54 TSLIG3C TSNAXIP1 TTC14 TTC21A TTC31 TTLL4 TUBGCP6 TYK2 U2AF2 UBE2G2 UBQLN4 UBQLNL UCKL1 UNC119 UNC45A UNK UPF3B UQCC1 UQCC2 USP21 USP35
UTP6 VARS2 VILL VPS16 VPS28 VPS8 VRK3 WASHC5 WBP11 WDR13 WDR27 WDR59 WDR6 WDR73 WDR83 WDR97 WHRN WRAP73 WRNIP1 XKR6 XRCC3 YEATS2 YJEFN3 ZBTB12 ZBTB17
ZBTB48 ZCCHC8 ZDHHC14 ZDHHC16 ZDHHC8 ZFAND2B ZFTRAF1 ZFYVE19 ZGLP1 ZMYND10 ZMYND19 ZNF133 ZNF205 ZNF211 ZNF248 ZNF250 ZNF276 ZNF30 ZNF341 ZNF346 ZNF367 ZNF404 ZNF444 ZNF493 ZNF506
ZNF511 ZNF558 ZNF629 ZNF630 ZNF638 ZNF691 ZNF74 ZNF76 ZNF775 ZNF785 ZNF814 ZNF862 ZNF875 ZNF91 ZSCAN9 ZSWIM7
